bioactive peptide induced signaling pathway
Homo sapiens, Harmonizome dataset Biocarta Pathways

Link: http://cgap.nci.nih.gov/Pathways/BioCarta/h_biopeptidesPathway
Set type: pathway
Association: protein-pathway associations from curated pathways
Measurement: association by literature curation

Genes (33):
- AGT (angiotensinogen)
- AGTR2 (angiotensin II receptor type 2)
- CAMK2A (calcium/calmodulin dependent protein kinase II alpha)
- CAMK2B (calcium/calmodulin dependent protein kinase II beta)
- CAMK2D (calcium/calmodulin dependent protein kinase II delta)
- CAMK2G (calcium/calmodulin dependent protein kinase II gamma)
- CDK5 (cyclin dependent kinase 5)
- FYN (FYN proto-oncogene, Src family tyrosine kinase)
- GNA11 (G protein subunit alpha 11)
- GNAI1 (G protein subunit alpha i1)
- GNB1 (G protein subunit beta 1)
- GNGT1 (G protein subunit gamma transducin 1)
- GRB2 (growth factor receptor bound protein 2)
- HRAS (HRas proto-oncogene, GTPase)
- JAK2 (Janus kinase 2)
- MAPK1 (mitogen-activated protein kinase 1)
- MAPK14 (mitogen-activated protein kinase 14)
- MAPK3 (mitogen-activated protein kinase 3)
- MAPK8 (mitogen-activated protein kinase 8)
- MAPT (microtubule associated protein tau)
- MYLK (myosin light chain kinase)
- PIK3CA (phosphatidylinositol-4,5-bisphosphate 3-kinase catalytic subunit alpha)
- PIK3R1 (phosphoinositide-3-kinase regulatory subunit 1)
- PLCG1 (phospholipase C gamma 1)
- PRKCA (protein kinase C alpha)
- PRKCB (protein kinase C beta)
- PTK2B (protein tyrosine kinase 2 beta)
- SHC1 (SHC adaptor protein 1)
- SOS1 (SOS Ras/Rac guanine nucleotide exchange factor 1)
- STAT1 (signal transducer and activator of transcription 1)
- STAT3 (signal transducer and activator of transcription 3)
- STAT5A (signal transducer and activator of transcription 5A)
- STAT5B (signal transducer and activator of transcription 5B)
